Gene list: mixed-type liposarcoma
Species: Homo sapiens
Database: Harmonizome dataset DISEASES Text-mining Gene-Disease Association Evidence Scores
Set type: disease
Association: gene-disease associations from automated text-mining of biomedical literature
Measurement: association by text-mining

Genes (7):
DNPH1, FUS, MDM2, CDK4, DDIT3, PDGFB, PCNA
